Organism: Homo sapiens
Source: Harmonizome dataset CTD Gene-Disease Associations (part 1 of 3)
Set type: disease
Association: gene-disease associations by manual literature curation
Measurement: association by literature curation

Genes (7150):
HLA-B, NAT2, NAT1, CYP2D6, TYMS, FGA, ABCB1, IGF1, HAVCR1, CYP1A2, ADORA1, SLCO2A1, IGFBP1, ABCG2, HTR2B, HMOX1, HLA-C, SHMT1, MTRR, SLC34A2, SLC19A1, TCN2, TXN, TP53, PTGS2,
PLK2, MTHFR, BCHE, SPP1, REN, UGT1A1, CYP2E1, PPARA, KITLG, CLU, ALB, NFE2L2, ABCC2, CES2, IL3, HSPB6, CSF2, CSF3, ADORA2A, TOP1, CYP2C9, DHFR, MTR, TNF, CASP3,
IL6, BCL2, CAT, CYP3A4, BAX, IL1B, FOS, MAPK1, MAPK3, JUN, NOS2, RELA, CDKN1A, SOD2, CCL2, IFNG, CASP9, VEGFA, AKT1, BCL2L1, TGFB1, FAS, SOD1, EGR1, GSTP1,
CXCL8, MAPK8, PARP1, IL10, MYC, CASP8, ICAM1, CYP1A1, BDNF, NFKB1, NFKBIA, VCAM1, DDIT3, IL4, COL1A1, MMP9, TIMP1, AGT, CCND1, NR3C1, PPARG, PCNA, CREB1, KCNH2, IL1A,
SERPINE1, GSK3B, MMP2, FASLG, GPX1, SLC22A2, EDN1, NOS3, MAPK14, ABCC3, CASP7, GSR, APP, GCLC, GADD45A, LEP, TH, NQO1, CYCS, EGFR, HIF1A, NR1I2, STAT3, ABCC1, CTNNB1,
FASN, GFAP, ALDH1A1, PRL, BIRC5, CCNB1, ABCB11, VIM, DUSP1, IL2, GSTM1, TNFSF10, GJA1, FN1, POMC, ACTA2, HSPA5, MPO, GAPDH, CEBPB, NUPR1, GPX3, CDK1, BAD, CCN2,
HMGCR, JUNB, CDKN1B, H2AX, CYP3A5, G6PD, TNFRSF10B, ACHE, ATF3, CCNA2, POR, MDM2, BAK1, ASNS, HSPA1A, CD14, CCL5, ABCA1, NPPA, DRD2, TXNRD1, UCP2, CDK2, PLAT, CD44,
ABCC4, CD36, PTGS1, CTSD, TRIB3, SREBF1, MAPK9, ATP2A2, INS, LPL, HSPB1, LHB, STAT1, GPT, PRKCD, BIRC3, TAGLN, MMP1, NOX4, MMP3, FOSL1, CYP2C8, XIAP, MT1A, EIF4EBP1,
NR0B2, SLC2A1, TFRC, F3, MCL1, TIMP2, APOA1, NOS1, NPY, BTG2, HMGCS1, SLC22A1, GCLM, RB1, IGFBP5, FGF2, CKB, CDKN2A, TNFRSF11B, MBP, ITGAM, MMP13, ANXA1, SLC2A3, FOSL2,
APEX1, TOP2A, ESR1, PPARGC1A, CTSB, LCN2, TLR4, ODC1, FABP1, DRD1, ATF4, NGF, BIRC2, ID2, RXRA, HSPA8, CASP1, CFLAR, BID, S100A8, CXCL1, CCND3, CYP1B1, TNFRSF1A, GSTA3,
HGF, HSPD1, RGS2, CPT1A, PRKCB, DNMT1, S100A9, GPX2, XBP1, NR1I3, CYP2C19, CXCL10, E2F1, ADIPOQ, NR4A1, COL3A1, ACO2, FSHB, COL1A2, AIFM1, HSPA9, APOB, CTSL, MT2A, IGFBP3,
XDH, CXCL12, EGF, CAV1, TAC1, EIF2AK3, CYP2B6, PENK, SGK1, SNCA, CALCA, NES, SPARC, FYN, SQSTM1, CYBA, STAR, CCNE1, SP1, MGMT, CASP12, FOSB, ME1, NPPB, CP,
TGFBR2, UGT1A6, BCL2L11, PRDX1, CXCL2, CDH1, UBE2C, LDLR, PLA2G4A, GSTA1, CRH, IER3, NCF1, INHBE, ATP1A1, PRKCA, IGF1R, PCK1, BBC3, THBS1, HDAC1, MAP2K1, RAF1, MAP3K5, IL12B,
ANXA5, HSPA1B, CCL3, MAP2K2, GSTA2, BNIP3, FOXO3, GDF15, SLC22A5, DDIT4, RRM2, SRC, PKM, RAD51, TUBA4A, PDK4, KRT8, APOE, CCNB2, EPO, ASS1, HSP90AA1, CYBB, PRLR, GSTM3,
HMGB2, GAD1, LGALS3, SIRT1, ALAS1, FLT1, CASP2, ACACA, SCD, ACTB, PGD, HSP90B1, ALDOA, TYMP, CALR, ALPL, PLAU, SCARB1, GSTM2, TNFAIP3, GSTA4, CASP6, IRS1, IKBKB, EGR2,
CXCR4, CEBPA, ENO1, CRP, ANXA2, ADRB2, CDK4, PPP1R15A, CYP24A1, HRAS, CAMK2A, ECH1, INSIG1, CHEK1, VDAC1, TGFB2, CFTR, MAP2K3, HOMER1, ATM, VDR, G0S2, SOCS3, SULT1A1, PMAIP1,
EPHX1, AR, ABCB4, CITED2, FDFT1, SRXN1, STMN1, CCND2, MKI67, TJP1, SLC40A1, APAF1, KLF9, HSF1, PRNP, CDKN1C, ALDH2, EDNRB, NTRK2, ITGB2, PDGFRB, KLF4, SLC22A3, CCNE2, C3,
CCNG1, CEBPD, TF, JAK1, KEAP1, PPP3CA, CDC6, GSTT1, HPRT1, FGF1, MAFF, LBP, CRYAB, MGP, SLC22A6, TNFSF11, NR1H3, ITPR1, DEPP1, SLC2A2, NRP1, DDC, WIPI1, SLC3A2, ITGB1,
ERBB2, HSD11B2, ANXA3, RGS4, GGT1, CDC25B, COMT, GOT1, ARNT, IGFBP2, PGK1, RAC1, PHGDH, HADH, ERN1, SLC16A1, CASP4, LIF, SELE, PSAT1, GNAS, FKBP5, TSC22D3, CTH, MTHFD2,
CCN1, PRKCE, LSS, AHR, SLC22A7, KDR, PRC1, ACOX1, SERPINB2, SLC11A2, UGT2B17, CDC25A, HSPA2, RAMP2, KLF6, LOX, SELL, RARA, PTK2, EPHX2, THRA, G6PC1, CYP11A1, GHR, IL18,
PON1, PTEN, LDHB, OPRM1, CHAC1, SESN2, MAOA, TERT, DUSP6, F2, GCH1, GADD45B, MCM4, CREM, GSN, HSD11B1, FABP4, GH1, MAP2, MAP2K6, CX3CL1, DCN, CES1, ALAD, BMP4,
RPS6KB1, TXNIP, GLUL, PLAUR, MYH7, MTOR, NREP, PRDX6, MCM2, TPI1, CDK5, SMAD3, ACAA2, ATF6, VLDLR, SLC20A1, IL1RN, UNG, S100A11, SERPINA3, HSPE1, NINJ1, MAP1LC3B, JUND, TGFA,
INSR, PHLDA2, COL4A1, TSC22D1, S100A4, ADIPOR2, SLCO2B1, HBEGF, HMGB1, BGLAP, SLC7A11, CNR1, PER2, SLC30A1, TK1, REL, GUSB, GOT2, BIN1, WEE1, HMGCS2, HMGA2, ANGPT1, ARG1, ETS2,
ACAT1, LAMC2, APOA4, PDCD4, CDKN2C, MSH2, OAT, GABRA1, CD40, RUNX2, PNRC1, CSRP3, GEM, ASAH1, TNFSF9, RYR2, IFITM1, CKM, CRIP2, IFRD1, FABP5, MAPT, LEPR, SLC22A4, NOL3,
MSMO1, SLC10A1, GADD45G, NFKBIZ, ALOX5AP, LCAT, PLCG1, ABCC5, CBS, SERPINE2, KRT18, ADM, ID3, DHCR24, ACADM, CCNG2, HIGD1A, CDH2, A2M, MT1G, DKK1, PON2, CBR1, ECHS1, SRGN,
DIABLO, NR1D1, TNFRSF12A, FMO1, TMEM97, F2R, FNDC4, NFKB2, UBC, ID1, NBN, CALB1, VGF, HPCAL1, TSHB, PDGFB, GSTO1, GPAM, ANGPTL4, BUB1, ECI1, GRIN1, LDHA, CYP7A1, GAL,
FOXO1, IL12A, UCHL1, MT-CO1, TPM1, GNAI2, GFRA1, MGST1, GAP43, RAD50, ARC, POSTN, CD86, B2M, CDC20, MMP7, UCP1, SYP, PPIF, TAT, MT1X, MGLL, CAPN2, MCM6, CAPN1,
PHB1, EDNRA, NDRG1, RELN, GPX4, HPN, CDA, PHLDA1, PIK3R1, EZR, ERP29, CCL20, INHBA, FKBP4, ENC1, CMTM6, SLC6A3, ACSL1, MMP14, SREBF2, ARHGDIA, ETFDH, FADS2, S100A6, GLRX,
SMAD2, NEFH, HNF4A, PDE4B, KLHL24, AKR1B1, LAMB1, LITAF, PKLR, RBP1, GRN, NUSAP1, SERPINH1, CYC1, IGF2, BECN1, CPT2, ELK1, KYNU, GRIA2, S100B, CDC14B, KRAS, BMP2, FBXO32,
ANXA4, TIMP3, PDK1, SCNN1A, CD38, PDYN, MT3, BBOX1, TP53INP1, ALDH3A1, SLC7A5, SQLE, AVP, ITGAV, WNT5A, SDC2, MYH6, VCAN, IL13, CHEK2, ATP5F1B, DNAJB9, MCM5, PTGES, PRDX2,
EMP1, FADS1, RHOA, PDLIM7, PIGA, BRCA1, DUSP4, LGALS1, DHCR7, ADRB1, C1QA, ADD3, RHOU, ST13, RGS16, POU5F1, HSD17B2, MME, PDIA6, STAT6, JAK2, EIF2S1, TAP1, SLC27A2, PPARD,
HAMP, HAL, ALDOC, SLC46A1, SLC47A1, NFAT5, CDKN3, AREG, FTH1, TLR2, ATP5F1A, PER1, PPL, ANKRD1, AURKB, PIR, GDNF, TPMT, NRG1, CTSK, TXN2, COL18A1, DBI, ACP5, CKS2,
ACO1, IL1R2, GATA3, BTG3, TRAF2, CAPG, ACACB, ACIN1, SLC22A8, OGG1, HES1, SUCLG1, DNMT3A, TKT, TCF4, HDC, UGT1A9, ABAT, ATF5, SPTAN1, ERCC1, IL2RA, CPS1, NCF2, PMP22,
TUBB, PTGDS, NIBAN1, CEACAM1, HTR1A, ATF2, BAG3, PRKAA1, CYP19A1, DES, ABCC6, LIPC, SLC2A4, OCLN, ATP5F1D, GPAT3, PRKCZ, ARG2, PC, MCAM, ATP1B1, GNAI3, CENPF, KNG1, DCXR,
LOXL1, PDGFA, MALAT1, FMO5, VCL, RASSF1, DPYD, STC2, ACE, CREBBP, PGR, CDKN2B, GRIN2A, MAPKAPK2, C1S, AKT2, CD9, TGM2, KIF20A, NOTCH1, EEF2, BMAL1, MVP, DNMT3B, SLC25A4,
CYP26A1, TNC, SLC4A4, CYP17A1, TTR, IDI1, PLPP3, SLC29A1, RBL2, MFGE8, KRT17, PPP1R1B, ATRX, KPNA2, ISG15, BCL3, NUCLEOLIN, IRS2, SOCS2, MDK, ESR2, CHAT, AQP3, NR4A2, PDIA3,
ENPP2, OGA, PARK7, TGFBR1, CLDN1, SAT1, SLC1A2, SYN2, TANK, MAOB, IDH1, AGTR1, EIF5A, COL6A3, SOD3, OTC, ACSL6, ORM1, SOX4, CDC42, PF4, EREG, SPTLC2, SDC4, EIF2A,
SHMT2, BCL10, LTF, PROCR, CKAP2, SRM, IRF1, BIK, RELB, HRH1, GLDC, TRIM2, CHI3L1, ARL6IP5, IGF2R, ANPEP, IDH2, TRH, DECR1, CFB, LMNB1, NME1, FABP3, MIF, CHUK,
FDPS, PLCB1, EGR3, CYP2A6, ASPA, GRINA, LMO7, GLS2, SEPHS2, GSS, NFKBIB, SELENBP1, SPHK1, COX5A, LAMC1, PTPRD, PPP3R1, COL2A1, CYP4B1, TGIF1, TMSB10, NRN1, EPOR, RHOB, ITGA5,
CCNA1, MCM7, THRSP, SLC75A1, ARF1, CCS, GAMT, IL23A, DUSP10, SLC6A6, GPNMB, EP300, HSPH1, CYP4A11, ASPM, TPD52L1, RRM2B, SLC27A1, ZFP36L2, IL33R, HIPK2, NAP1L1, PPP2CA, TFAP2A, AK3,
SP3, ZFAND2A, KIF23, CDC25C, CFI, IER5, PRMT1, SORT1, IFIT2, HSD3B2, NR2F2, GABRD, ATXN1, HEBP2, EIF5, GBP2, CALM1, ELOVL6, ITGA3, ABHD4, PLSCR1, BACH1, SOX17, AK4, AMPD3,
TNFRSF9, SESN1, MSH6, EEF1A1, GJB1, HTR2A, IL1R1, HSPA4, MAP1B, MARCKS, HTR2C, FDXR, CSF1, ATP7A, CTSS, VWF, RPL6, SORD, RASD1, LIFR, RBL1, NPM1, HSPB8, GAST, RRAD,
COX4I1, MCM10, PSMA1, DLD, SLC16A6, RBBP4, NFKBIE, GRK5, QSOX1, GMFB, H1-10, SLC12A3, FTL, HSD17B4, STIP1, UGCG, GABRB2, YWHAE, GPD1, FABP7, VASP, HLA-F, GUCY1B1, FBLN1, PAICS,
CCL4, PLD1, SERINC3, DDB2, KAT2B, DBN1, IL5, S100A10, LMNA, HPGD, KCNA5, UPP1, CYP3A7, BPTF, ROCK1, MT1E, WARS1, SNAI2, POLA1, SRSF1, AURKA, BNIP3L, HERPUD1, PCK2, BUB3,
DCAF8, RPS6, EMP3, MAP3K6, RBPMS, ACSL4, LPIN1, ZFP36, BSCL2, LTBR, PPM1A, XRCC1, RXRG, PSMB1, PAM, DFFA, PSMA2, CYP27B1, PTPRF, ABCG5, AQP4, C1QB, DNAJC3, SLC1A5, LY6D,
KCNN2, SPON1, RAC2, MSN, STAT2, VEGFC, TNFRSF10A, PLK1, CXCL5, DNAJB1, GRIN2B, CYB5A, OSMR, UBE2T, MAP4, KCNK1, PLP2, SRSF3, CANX, SDC1, MEF2C, AKAP12, SLC2A5, IGFBP4, TMPO,
ACLY, UGT1A3, FGFR1, UGT1A7, ENTPD5, WSB1, VTN, F8, ALDH1B1, OGDH, ACADL, GRIN2C, SFTPB, SLC39A8, PSMA3, SEC31A, PRDM2, RACGAP1, CLDN4, IRF7, FAAH, IL11, SKP2, AQP1, DUSP5,
PLG, OPRK1, SLC13A2, LRRFIP1, MMUT, TRPV6, NFE2L1, VAT1, SPDL1, PHYH, BAMBI, KL, GSTA5, EHHADH, GSTZ1, IL33, CA3, CA2, SLC6A4, UGT1A10, PXMP2, STBD1, ARL4C, FANCG, FOXM1,
CAVIN3, RIOK3, PRDX3, COTL1, ITGA2, ACOX2, CROT, B3GALNT2, AKR7A3, SULT2A1, BMP7, ACAT2, OSBPL8, GATA4, H1-2, HBB, PLIN2, TIFA, OLFML3, FMO2, GSDME, RIPK2, EIF3A, SYK, SERPINB1,
GABRB3, PML, MYBL2, HNRNPA2B1, DRD4, MELK, ATP1A2, ATG5, NEDD9, AQP9, NEFM, CFL1, IFIT1, CST3, PROC, E2F3, GALM, MYD88, CDCA8, CENPE, RGS8, GGPS1, UGT1A8, RNF152, EPCAM,
PSEN1, EFNA1, CD59, ACKR3, NQO2, SLC5A5, BRCA2, NR3C2, GCNT2, MKNK2, GSK3A, MAP3K7, FBP1, PDIA4, AP1S1, COX6A1, FST, GABRG2, CAMK2D, ACSL5, CIDEB, USP3, DGAT1, DIO1, GRIA1,
TIPARP, PLA1A, CLCN3, IRAK2, ARHGDIB, MT-CO2, PIM1, GM2A, HAO2, HPCA, EEF1G, DCLK1, IL15, FHL2, FZD5, HSP90AB1, BST2, MAP3K1, TNFAIP6, SLC1A1, SORBS1, PIK3R3, TOP2B, SLC39A10, IFNA1,
GINS1, CCNL1, EIF2B4, SDF2L1, SMAD1, NUF2, TCP1, ACTG2, PLA2G2A, NTF3, KLF5, ADAMTS1, VNN1, OLR1, CDO1, DUT, ALCAM, HADHA, UBA52, TSPO, CCK, EIF4E, C4B, SCT, FSTL1,
CS, PEBP1, FOXA2, MAL, SERPING1, GCK, AFP, DRAM1, GSTM5, ERBB3, SLC6A2, EEF1A2, GGH, TNFSF4, PLTP, CPE, CIDEA, SMOX, NCAPG, MTTP, BOK, ENDOG, MRC1, ILK, RND3,
ETS1, IL6R, NT5E, CD40LG, ARPP21, ADAM17, CSNK2A1, SERPINF1, PSMC5, BHMT, PTK2B, ALOX5, BDH1, CAST, CD70, BLM, H4C3, CNTF, SULF1, DMAC2L, TRIB2, BLNK, IQGAP1, SS18L2, STAT5A,
RAD51AP1, E2F8, NRF1, GLS, THBD, PTPN11, SCD5, PLK3, TFPI2, SPON2, ATP6V1A, LY6E, KLF2, TRIP6, MAF, TEX261, ADAM8, ADCY7, ABHD2, FXYD5, MEOX2, PI4K2B, AXL, DBH, ZFP36L1,
MAD2L1, THRB, HP, MCM3, BCL2L2, NPHS1, PTPN6, SIK1, CAMK4, RAB31, HDAC3, CLIC1, ALAS2, MAPK11, RFC3, NEDD4L, TRAF4, DDR1, TCF7L2, TNNI3, TFPI, S1PR1, SLC1A4, CCL7, SST,
FCGR2B, GDPD3, MAP3K12, HEXA, FBXO9, CCN4, TUFM, TRIM63, GRM1, TNFAIP8, ZBTB16, MAPK10, PPP1R12A, GLUD1, MUC1, GSTK1, LTB, SDS, SERPINA6, TGFBR3, RUNX3, CTSH, OGT, PTGIS, IGFBP7,
AK2, TNFAIP2, DGAT2, TUBB3, ACOT2, LYZ, STEAP1, TAX1BP3, DYNC1H1, FAM107A, PEA15, CDK6, ACSS2, H6PD, FANCI, COL6A2, DSC2, SLC7A7, GALNT7, RPS3A, PPP2CB, KIF2C, ENO3, PFKP, PLK4,
P4HA1, DNAJA1, BUB1B, HLA-G, EYA2, NOL8, SEPTIN6, GNB2, INA, HINT1, PFKFB3, NTS, HSPB9, CCDC93, PPIA, DBP, TRIB1, MDH1, GCHFR, DLG1, DBF4, PER3, PTMS, ERBB4, CASP10,
HTRA2, NFIC, COQ8A, TMPRSS2, FADD, ADRA1B, CD83, RNASET2, CUL4A, MSH3, ATP2B1, COX6C, ANGPTL2, CENPU, SLC12A1, FAT1, P2RX7, AHCY, AOC1, PRKAA2, IER2, CALM2, SMPD1, MT1H, CCNC,
ETFB, IFITM3, LAPTM5, APLP2, HK2, BDKRB2, UGT2B7, RO60, HSD3B1, LYPLAL1, ALDH1A2, TUBA1A, UGDH, SFRP2, ERCC4, NOX1, MYH10, PGF, CYP27A1, NPHS2, LZTFL1, ATG12, DNAJC9, STOM, SLC4A1,
AGR2, DLAT, SOS1, AADAT, PPRC1, CHGA, MAFB, AFMID, NPRL3, REPS1, PKNOX2, PLCXD1, CYP8B1, CD68, CPT1B, FABP2, NUCB2, HNF1A, TRPV1, OPRD1, PTX3, HELLS, SLC9A1, COX5B, PSMB10,
CACNA1C, KCNJ8, ATP7B, ABCG1, GAS6, DCUN1D4, FUBP1, NAV2, MEST, ACTR3, CD151, CYLD, OAF, ATP5F1C, MAPK4, MFN2, AGPAT2, CAMK2B, ADH4, FGB, CD80, APOC3, ZWINT, ACSL3, BCL2A1,
TGFBI, TP53I3, CTNNA1, PSMA5, HNRNPH1, DPYSL2, KPNB1, RAD23B, NCOA1, CKS1B, GPER1, ALOX15, S100P, CSTB, FOLR1, JPT1, PSMD4, RRAS, CPPED1, SELENOP, PLD3, MYBBP1A, PCYT1A, TENT5C, OAZ2,
VAMP4, SOX13, ISYNA1, ANP32A, PXN, DIO3, FANCD2, EIF4A2, DMD, RBP4, HTATIP2, PAPSS2, SLC39A14, TEK, AKR1C1, SIAH2, EFHD1, NANOG, DAPK3, EI24, SNX10, GULOP, GFRA2, EFNB1, RAMP1,
CRYZ, EIF4A1, IRF9, GAS1, TPT1, RARB, RND1, TPX2, SLC25A20, APOA2, PTMA, MATN2, FNTB, ARPC4, TM6SF1, PBK, CD74, FOXF2, MMD, NABP1, STX3, EIF4B, GBP1, NCAM1, KIF1B,
IFNGR1, MIR21, SMC4, MX2, TPD52, PTP4A1, NAMPT, HMMR, NCOR1, ACTG1, RBM25, NFATC4, EFHD2, RPA3, MCCC2, CHRNE, DPP3, DPP4, COL6A1, HMOX2, THY1, CRAT, SLPI, CAMKK2, HFE,
CD24, CHKA, EMP2, RAPGEF4, CALD1, NDUFV2, ASPH, CBLB, CDKN2D, RAD23A, ANGPT2, E2F2, MTF1, DIO2, CXCL9, PPA2, CLPX, TRIM25, AGPAT4, EZH1, XRCC5, LYN, CEBPG, PLOD2, FGF9,
GUCY1A1, G6PC3, GLO1, GAD2, H1-0, SLC5A1, PA2G4, MAPKAPK3, ENTPD1, SPAG9, SERPINB9, GARS1, ASL, OPRL1, COL7A1, GZMA, DDX17, SOAT1, NKAIN1, CSF1R, SC5D, IKBKG, PHLDA3, LIG1, MMP10,
MAP3K8, RCAN1, NFIB, LAMB3, CSNK1A1, TCF19, ELF3, FLRT3, PLLP, TMBIM1, PTRH1, USPL1, AMPH, NAIP, RAD17, PTTG1, PECR, FGG, NASP, TNFRSF25, RPA2, FADS3, CYP7B1, DHRS2, LRG1,
CLDN7, DUSP8, MAT1A, SHC1, CCR1, APEH, RAN, NGFR, NDUFA5, PECAM1, BMI1, PCP4L1, CHRNA4, GTSE1, IL13RA1, LAMP2, ARRB2, SHCBP1, GRB2, IFNB1, GTPBP1, MEP1B, FHL1, PYGL, EGLN3,
LEF1, TTK, PDHB, ACAA1, EIF3B, MAP4K4, ACADS, GPT2, CRIP1, TPM2, UQCRC1, CARS1, NDUFS1, SPSB1, MASP1, RPL23, RFC1, UQCR11, GABRA6, COBL, TBL1X, PLAC8, YY1, CTNNAL1, EDEM1,
LHFPL6, SMOC2, CRYM, RAB4A, S1PR3, MYOF, PNPLA8, ATG7, PSMB3, LMCD1, SLC16A3, HSPA4L, CISH, NEFL, MET, IFI30, SLC5A3, ELL2, H2BC21, PABPC1, NEDD4, SLC18A2, CD55, TPM3, NEK2,
SDHA, NDRG2, PSMB8, CLIC4, COL5A2, TFDP1, ALDH7A1, SLC6A12, GRK3, NTSR1, SDHB, FLOT1, GCKR, XAF1, ATP6V1B2, NDUFAB1, MYO6, GABARAPL1, RAB30, RSPRY1, BLOC1S6, ATP10D, KLF1, RBM17, ABL1,
NR4A3, PPAN, MACROH2A1, ATP5ME, CLK4, NPC1L1, RFTN1, MED13L, GIPC1, ZEB1, RORA, CAV2, MMP8, SLIT2, TTC3, COL4A2, ATP5MC1, NCOA3, HPX, MX1, CES3, BTG1, BHLHE40, GCG, HMG20B,
ZNF552, TYRO3, COX17, NUDT1, RNPEP, RRBP1, PHIP, SLC31A1, LPAR1, PSMB9, PVR, RSAD2, ELN, TSC2, BDKRB1, KIT, DCK, DIS3, RRAS2, GPR107, SLC26A5, LSP1, ABHD1, DNAJB5, RASGRF1,
ADAMTS4, IRF2, TNFRSF14, UBA1, EPG5, APBB1IP, SUMF1, KDM5A, SLC6A18, ZDHHC14, PHKA2, YPEL3, TNFRSF1B, NFIL3, PSAP, ACADVL, LCK, CD69, BACE1, TALDO1, GNAI1, AVPR1A, SSR3, UBE2D2, SGK2,
CRY1, KCND2, KYAT1, MT1F, EIF4G1, NME2, CELF2, RETSAT, CHORDC1, GDA, PPM1D, PALLD, PDPK1, PLN, PDGFRA, ALDH6A1, IGFBP6, AOX1, ACOT1, NCOA2, P4HB, JAG1, RASA3, SYNPO, MRAP,
CCAR1, GMDS, DLG4, RETREG1, TACC2, TRA2B, SCG2, DTX4, TRMT44, GEMIN8, CFD, FBN1, SFN, MYCN, SNAI1, LTA, PSMD12, PRKACB, TRAF6, PPP1R10, SLCO1B3, SORL1, ZBTB20, SELP, SLC25A37,
COX6A2, CD52, DACT1, APOM, NOP56, C1R, RABGAP1L, GABRA4, FGL1, CD274, PTPRG, PPM1B, MXRA7, SSB, ULK2, MTHFS, GCSH, STRIP2, ELMO1, NELFA, SMC5, SYNCRIP, AKR1B10, UCP3, CD47,
S100G, TRIP13, ERRFI1, VHL, HDAC2, PRKACA, NOCT, CCT2, TXNRD2, ETHE1, NIPBL, LRPAP1, SMTN, NPTX2, FOXJ1, GRB7, CYP4F2, PDCD5, DNAJB4, H4C16, BAAT, NPR1, COX7C, CGREF1, RSRP1,
PPP1CB, PELI1, RCAN2, GRIA3, MXD1, GMNN, RRM1, CBR3, MYB, MB, PLCD4, USP18, NTN4, TMSB4X, RFC4, PEX11A, EBI3, CCDC86, SELENOW, CEP290, GABBR2, FOXA1, SOX2, IVNS1ABP, CYP2S1,
PYCARD, CCR5, ALDH3A2, NR5A2, APOD, ARRDC3, TPM4, ITGAL, INMT, ADAM9, UBE2L6, DFFB, ATP5PD, RBM39, DPYSL4, SLC5A6, NFATC3, PPP1CA, IQGAP2, CDK2AP2, GLRX3, UROD, CSNK1E, GNAT1, NFE2L3,
NDUFS3, NDUFS8, ARHGAP5, LACTB2, SEC62, KRT19, TMLHE, CDH11, AK1, GINS2, PSMB5, LRP1, GPD2, XPA, BCAT1, CBX5, GART, ATAD2, HDAC4, ATP5PO, CTTN, CACYBP, IMPA2, TRAP1, HSDL2,
BCL6, TFAM, GNS, MRPL18, PPP4R3B, OXT, SYT1, XRCC4, ABCG8, PMS1, CDC27, PLPP2, SFXN2, PGAM1, MLEC, TUBB6, NME7, PDLIM5, PCYOX1, TIMM17A, LRBA, SF3B1, FKBP11, RPS19, UHRF1,
UNC5B, TUBA1B, RPL7, IFI44, PCTP, SLC10A2, FSCN1, EIF4G2, SFXN1, PSMC6, GLI1, HNRNPDL, MAT2A, CYB5R3, PABIR2, GRB10, LGALS3BP, TRIM26, MAP4K5, FLOT2, CUBN, CXCL11, HPS1, TGFB3, MAP7,
PPP1R2, H2BC5, PRKAB2, NCALD, PYCR1, SELENOM, TMC5, KIFC3, AGXT2, EPRS1, PPP1R15B, PCBP1, PRPSAP1, PPP1R3C, FGF21, ECT2, EPS8, DDIT4L, PSMC3IP, ST3GAL1, ORM2, TBXAS1, NPR3, NR2F1, SNAP25,
TOB1, PSMC4, AKR1D1, TMEM125, PLEKHG1, EXO1, ADRA2A, TMEM243, ABCC12, SERPINB8, SLC25A30, PARD3, BDH2, IFI6, FETUB, NR1H4, MCF2L, UCK2, KLF12, FKBP1A, ST6GAL1, LUM, ISG20, TFF3, PCSK6,
GLIPR1, CALU, CACNA2D1, SYNE1, CH25H, CTF1, CMBL, RBBP6, CDK7, POU2F1, STK39, FMN2, TMEM63A, HEMK1, TLE5, BRWD1, CYP2C18, KLHL7, PRKCSH, MUM1, CEP57, TOMM70, MOCS1, RRAGC, FAABTP,
BST1, SLC48A1, PIP5K1B, CD2AP, YWHAZ, SERPINC1, EPHA2, MSR1, TRAF1, SHH, CSRP1, TNFRSF19, NUP153, CSTA, RUNX1T1, TRAF5, PLP1, GNAO1, GPLD1, MACF1, MAPRE1, GJA4, MBNL1, CLTB, TBX3,
TFF1, DCT, RGS1, BASP1, CDCA7, PBX1, TIMELESS, PSMC3, NAB2, DUSP2, IL17A, CRABP2, RPS6KA3, NRAS, HHEX, APCS, HTR3A, MTHFSD, RHNO1, PRELID3B, FBL, UBE2J1, CHSY1, ONECUT1, SLC27A3,
EPSTI1, PEG3, PATJ, CHTF18, AGTRAP, PLEKHO1, BBS4, ECI2, FRK, SYT12, PLA2G7, MGST3, RPSA, DRD3, GPC1, NID1, INHA, UBB, ETV5, KIF22, ATF1, CAD, BCAR3, NDEL1, SLC28A1,
OSBPL10, EPHB6, NRAP, STAM2, CADPS2, SHANK2, HNRNPAB, EDN2, PSMA7, TPR, NUDT4, ARHGEF3, RBMS1, CYP39A1, MYLK, CYP26B1, NRIP1, CDT1, EFNB2, PPARGC1B, GATA6, DAPK1, KLF10, ITGAX, AZIN1,
YWHAQ, CHAF1A, PCDH7, KLK1, ITGA6, PBLD, HNRNPD, MR1, TOB2, EXOSC4, ARMCX3, RHBDF2, PURA, JCHAIN, RASSF2, GNAZ, SMARCA5, ACP1, KCNAB1, FH, AHCYL1, RRP1, EBP, TGM1, INSIG2,
FKBP1B, N4BP2L1, KCTD12, SLC12A4, EEF1D, PRKAR1A, SARDH, UBE2H, NDUFA7, IFITM2, MBD1, PRKCI, MMP12, GNMT, RXRB, HEXB, ADA, MVD, KIDINS220, LSM6, TULP3, ANGPTL6, SDAD1, SPEG, PKN2,
RAB21, SEPTIN8, SOX6, GPR88, RAB3C, TRIM38, SLC2A6, PRODH, PDLIM1, SLC25A10, COL5A1, MAP2K4, SLC6A8, ZMAT3, HTRA1, SNAPC5, DCAF6, PACC1, NUFIP1, ADCK2, PPP3CB, TIMM10B, WWTR1, CRYL1, TYRP1,
P4HA2, PZP, NRTN, SQOR, SLC67A1, CDC7, TOPBP1, RGN, CCNF, SLC12A2, ALPP, TMEM163, IFI35, THNSL2, PLCG2, ARIH1, NDUFA13, PBX2, SLC44A1, CNN2, STK17A, STAU2, COX7A2, SLC35D1, AIMP1,
SATB1, LIPE, VIP, ID4, FMO3, CEL, CDH13, CD8A, ADH7, TES, FOXQ1, PAK1, HPSE, SLC1A3, ENO2, RPL5, CDK5R1, CX3CR1, PRKAB1, LIMA1, PKP2, TRIM16, NPPC, CLGN, SACS

Gene set: Drug-Related Side Effects and Adverse Reactions
Link: http://ctdbase.org/detail.go?type=disease&acc=MESH:D064420
